TENOFOVIR DISOPROXIL FUMARATE
Homo sapiens, DGIdb

Targets (4):
- SLC28A2 (solute carrier family 28 member 2): PharmGKB
- CYP27B1 (cytochrome P450 family 27 subfamily B member 1): PharmGKB
- CYP24A1 (cytochrome P450 family 24 subfamily A member 1): PharmGKB
- ERVW-4 (endogenous retrovirus group W member 4): inhibitor; ChEMBL
